PMC9538974-JCB 202111137 TableS3.xlsx-AD16 EX527 Up Genes GO BP-Unnamed 42
Homo sapiens, Enrichr library Rummagene signatures

Study: PMC9538974
Set type: gene sets mined from supplementary tables of open-access papers
Resource: https://rummagene.com/

Labelled up (19):
AKR1C1 AKR1C2 AKR1C3 AKR1C4 BACE1 BMP6 FKBP4 GDF5 GNAO1 GNAQ GSK3B HMGB2 INSR IRS2 KDR NCOR1 PPARA SDC4 STAT3
